alcoholic gastritis
Drosophila melanogaster, Alliance of Genome Resources disease annotations

Identifier: DOID:8680
Synonyms: alcoholic gastritis, with hemorrhage; alcoholic gastritis, without mention of hemorrhage
Parent terms: is a gastritis
Evidence codes: IEA electronic annotation

Associated genes (1):
- Nos (Nitric oxide synthase): marker via orthology, IEA based on Nos2 (Rno)
